Low quality cells, Brain
Mus musculus, singleCellBase

Papers: Defining developmental diversification of diencephalon neurons through single cell gene expression profiling
Tissue: Brain

Markers, PMID 30872278 (3):
Hb-a1a, Hbb-bs, Hbb-y
